Set: rna polymerase i core element sequence-specific dna binding
Species: Homo sapiens
Database: Harmonizome dataset GO Molecular Function Annotations 2015
Description: Interacting selectively and non-covalently with the regulatory region composed of the transcription start site and binding sites for transcription factors of the RNA polymerase I transcription machinery. This site is often referred to as the CORE element. In mammalian cells, the CORE element functions in conjunction with the Upstream Control Element (UCE), while in fungi, protozoa, and plants, the CORE element functions without a UCE. (Gene Ontology, GO_0001164)
Link: http://amigo.geneontology.org/amigo/term/GO:0001164
Set type: molecular function

Genes (1):
TAF1B
